Set: PMC2749695__F5
Species: Homo sapiens
Database: Harmonizome dataset PFOCR Pathway Figure Associations 2024
Description: Guanylyl cyclase C in colorectal cancer: susceptibility gene and potential therapeutic target (Pathway Figure Optical Character Recognition, )
Study: PMC2749695
Link: https://pfocr.wikipathways.org/figures/PMC2749695__F5.html
Set type: pathway
Association: protein-pathway associations extracted from figures in published literature
Measurement: association by literature curation

Genes (12):
BAD, CFTR, CTNNB1, FASLG, MDM2, MTOR, MYC, PGC, RBL2, RHEB, TSC2, VASP
